microRNA set: OPALIN
Species: Homo sapiens
Database: miEAA, NPInter mature

microRNAs (17):
- hsa-miR-644a
- hsa-miR-4324
- hsa-miR-125b-1-3p
- hsa-miR-1236-3p
- hsa-miR-329-3p
- hsa-miR-342-3p
- hsa-miR-1911-3p
- hsa-miR-580-3p
- hsa-miR-4319
- hsa-miR-125a-3p
- hsa-miR-589-3p
- hsa-miR-516b-3p
- hsa-miR-516a-3p
- hsa-miR-545-3p
- hsa-miR-579-3p
- hsa-miR-218-1-3p
- hsa-miR-496
